# hypomyelinating leukodystrophy 13

Organism: Xenopus laevis
Source: Alliance of Genome Resources disease annotations
Evidence codes: IEA electronic annotation

A hypomyelinating leukodystrophy characterized by autosomal recessive inheritance of infantile onset of delayed psychomotor development, axial hypotonia, and spasticity associated with delayed myelination and periventricular white matter abnormalities that has material basis in homozygous mutation in the C11ORF73 gene on chromosome 11q14.

Associated genes (1):
- hikeshi.L (heat shock protein nuclear import factor hikeshi L homeolog): implicated via orthology, IEA based on HIKESHI (Hsa)

Identifier: DOID:0060795
Synonyms: HIKESHI-RELATED CONDITION; HLD13
Parent terms: is a autosomal recessive disease; is a hypomyelinating leukodystrophy
